microRNA set: leukocyte homeostasis
Species: Mus musculus
Database: miEAA, miRPathDB GO Biological process mature

microRNAs (3):
mmu-miR-344c-3p, mmu-miR-344-3p, mmu-miR-1843a-3p
